microRNA set: TBC1D17
Species: Homo sapiens
Database: miEAA, NPInter mature

microRNAs (42):
- hsa-miR-1262
- hsa-miR-661
- hsa-miR-766-3p
- hsa-miR-515-3p
- hsa-miR-106b-3p
- hsa-miR-3141
- hsa-miR-106a-3p
- hsa-miR-1285-3p
- hsa-miR-615-3p
- hsa-miR-1908-5p
- hsa-miR-1909-3p
- hsa-miR-4291
- hsa-miR-2114-3p
- hsa-miR-744-3p
- hsa-miR-711
- hsa-miR-616-3p
- hsa-miR-17-3p
- hsa-miR-214-3p
- hsa-miR-103a-2-5p
- hsa-miR-623
- hsa-miR-3190-5p
- hsa-miR-550a-5p
- hsa-miR-1825
- hsa-miR-363-3p
- hsa-miR-519d-3p
- hsa-miR-1207-3p
- hsa-miR-663b
- hsa-miR-101-3p
- hsa-miR-513a-3p
- hsa-miR-526b-3p
- hsa-miR-485-3p
- hsa-miR-3177-3p
- hsa-miR-20b-3p
- hsa-miR-761
- hsa-miR-143-3p
- hsa-miR-663a
- hsa-miR-20a-3p
- hsa-miR-185-3p
- hsa-miR-93-3p
- hsa-miR-223-3p
- hsa-miR-598-3p
- hsa-miR-149-3p
